# ABplaaapp

Organism: Caenorhabditis elegans
Source: Alliance of Genome Resources curated wild-type expression

embryonic cell

Genes expressed here (5):
- egl-18 (Putative transcription factor egl-18): (Nematoda Life Stage, in situ reporter) PMID:11532911
- elt-6 (Transcription factor elt-6): (Nematoda Life Stage, in situ reporter) PMID:11532911
- hlh-2 (Helix-loop-helix protein hlh-2): (Nematoda Life Stage, immunohistochemistry) PMID:9187144
- pes-1 (Forkhead box protein pes-1): (Nematoda Life Stage, in situ reporter) PMID:8162851
- ten-1 (EGF-like domain-containing protein;Teneurin-1;Tox-GHH domain-containing protein): (Nematoda Life Stage, in situ reporter) PMID:15936327

Identifier: WBbt:0006136
Parent terms: is a embryonic cell
